JHH2
Homo sapiens, Harmonizome dataset DepMap CRISPR Gene Dependency

cell line derived from liver (Cancer Cell Line Encyclopedia)

Link: https://depmap.org/portal/cell_line/ACH-000577
Set type: cell line
Association: gene-cell line associations by sensitivity of cell line to gene knockdown
Measurement: relative cell proliferation

Genes (622):
TRPV1, NNMT, TNNT3, IFT43, NICN1, AQP9, ECHDC3, KCNG4, BCORL1, JCHAIN, HLA-DOA, ICAM2, VRK2, MAS1L, CD69, SERPINB9, GRIA2, TBK1, ANK1, LUM, TMEM247, HAS2, NPPB, BPHL, OTULIN,
MTHFSD, SLURP2, KBTBD7, PCDHA3, GPR176, FYCO1, PDCD1, ARVCF, ARHGEF35, SCIMP, PDE6H, CCSER2, CAMKK1, GPR75, NUP210L, POSTN, C1orf210, ASGR2, CST8, CKM, LNX1, OR12D3, PUDP, ATF3, MTMR12,
STAB1, TGFBR3L, MOB1A, SLC4A9, ZSCAN32, OPALIN, CCDC33, DUOX1, APOBEC3H, PROKR1, IQCF3, RTL9, GRIPAP1, ZFHX2, GIT1, MICALL2, FGD2, PHF14, PCED1A, MINDY4, HAL, EDNRB, SPESP1, TTR, JAG1,
RMDN2, STEAP2, IL21, JPH3, SPA17, CYP26C1, SLC13A5, MYH1, CCDC170, PLXNA4, RFESD, KIR3DL3, PLA2G2E, ZBTB43, COL8A2, FAAH, ZNF12, ADGRL3, RAB9B, SPATA31E1, NCKAP5, TUBA1A, ADCY2, ZC2HC1B, FAM171A1,
NGB, OGDHL, CST5, MPP2, ZNF582, MROH2B, SLC37A3, OR10J1, ZNF25, CHD3, OTOG, SPATC1, SMPDL3A, IRF5, PTPN3, ZNF215, SLC2A3, RAB3IP, PGBD4, P4HA1, BMP8B, DAW1, LMBRD2, OAS3, TRH,
CLDN10, SLC25A42, CSRP3, ARFGEF1, DUSP15, MYL6B, UPK1B, SFTPA2, CLRN3, CFHR3, DNAJB13, OR10R2, EIF2AK4, ZKSCAN7, STX12, GPX5, PCSK2, RARRES1, SGCA, CNPY1, ZC4H2, VWA3A, ATP6V1G2, TMPPE, FBXW12,
IQCF6, BPI, RBM3, GPC4, ENPP2, MAP1LC3A, DDI2, DOCK5, LONP2, HDHD2, ZNF30, EEF1D, RTCA, PFKFB1, ASS1, WNT10B, CD3D, HMGN3, HCAR3, RXYLT1, NUTM2F, MYBPHL, TGM6, SLC8A1, ZNF75A,
IL16, AEBP1, ZNF596, OR5P3, OR2H2, PSME3IP1, COL4A5, UTS2R, MACIR, VLDLR, RTBDN, STX8, ACTG2, STARD10, ZNF33A, GLI2, SPIRE2, S100A9, SERPINB13, DMWD, BEAN1, GAST, ZNF853, RD3, CLCNKA,
LPCAT3, OR6C75, MYO1G, TSLP, NR5A2, ABCC12, SMR3A, PIANP, ATP13A1, CA13, C9, CD99L2, CAMKV, GJB7, SPOP, XG, ELFN1, ADIRF, TBC1D26, MYLK, CCDC97, MCC, COL5A2, CD248, TMEM138,
ZNF829, ELAVL3, LCTL, CRYBA1, DYNC1LI2, ARMH2, ENTREP2, GIMAP2, MPI, FAM3B, RBL1, ZMYND12, GNLY, LAMP2, ALDH1L2, MLC1, COL24A1, XAGE5, IL17RD, BBS7, TRIM69, DAP, ZNF567, FBXO30, PIP4K2A,
CNTNAP2, OR2AG1, NRXN1, TBX22, IAPP, CLEC3A, ARHGEF33, GZMA, WFIKKN2, ZDHHC13, CEACAM3, PPARGC1A, SRC, KRT26, NR5A1, TBCEL, CASP14, DUSP26, MPP1, FLRT2, AQP2, C2orf80, UBA7, INSYN1, GPR119,
GSTA5, FILIP1, INPP5F, CCDC159, TTC28, KRTAP22-2, CCNB1IP1, ZBTB26, ZNF211, LILRA2, LRRC46, TSPAN33, ZNF766, IL15RA, OR51I2, ADAD2, CACFD1, BDKRB1, SCGB1D4, GLT8D2, OR1E1, OR2B3, ATP13A4, OAZ2, CFAP77,
GAPT, GJB3, ATRNL1, ARFGAP3, FGFR1, TXNDC9, ETFRF1, FHIP1B, TMEM244, MDGA1, ABHD18, CYP20A1, ACSM6, CA11, CYP7A1, GPR101, MAN2B2, DNASE1, LARP1B, ELAVL4, ALG5, SYT16, PPFIA2, LRRC7, ITPR1,
DHRS7C, PTGS1, PDK2, FXR2, MS4A6A, RMND5A, C5orf46, IGFL3, TTC39B, GABRA6, ZNF486, EPGN, CYRIA, PAGE1, NOL4, COPS7B, PCDH12, STAP1, CADM3, SLC30A7, ENPP7, CLEC5A, GOLGA6L6, TRIP13, SLC25A13,
ACSL6, CEACAM1, NPM3, SLC5A5, FAM9A, ZNF182, TAS2R19, LMO3, INHBA, DUSP7, FOXM1, MINPP1, DMXL2, MIP, RSPH1, MUCL1, CDH24, OR10AD1, ESD, CDC42EP4, OR6X1, PTPRF, ASNS, PDIA5, STXBP6,
AGO1, APBA3, MTMR3, KDM3B, CCR7, ACTL7A, CDHR5, RAG1, KIAA1958, RBM43, APOL3, RPGRIP1, NEXMIF, DNHD1, GIMAP7, USP53, DPM1, C2CD2, VEGFD, RAPGEF5, CDKN1A, POU4F3, TAS2R16, LCN2, UPRT,
NEUROG1, PEBP4, TNIP1, KRT33B, CBX6, ARHGEF11, GLYR1, DCLK3, JAML, A4GNT, NFKBIL1, ASB4, RALY, ANKRD34C, USP20, LRRC42, ZNF600, C21orf91, CPB2, ZNF501, SHISAL2A, NT5DC1, HSDL1, GNPDA2, ZHX1,
ZNF146, TNFRSF13B, LECT2, FAM222A, DEFB124, LGALS2, RLF, ZNF845, NCF4, PDE1B, EFCAB3, NCF1, MSMB, LCP2, H2AP, ZCCHC24, PDE6D, ADAMTS13, EPS8L3, C22orf31, TENT5B, PDE11A, IFRD2, CPA3, BSND,
ZNF440, DOK3, LDAF1, TANGO2, MIGA2, OR7A5, TXNDC5, CDC25B, NXPH3, SLC13A2, RHPN1, CLCA2, DOLK, ARHGAP11A, IDO1, SPINK5, ETFDH, BPIFC, CPB1, DNAJB1, TNFSF18, SPRR4, TRAPPC2L, SH2D3C, PCDHGA12,
BCL2L10, MAGEC3, HPS4, RHAG, POU2F1, SHISA9, PRKAB1, FAM47E, OR13C2, HSBP1, CALML4, CST9, REPIN1, PRAMEF2, CFAP57, FAM9C, GCGR, ALOX5AP, MLLT11, KLHDC4, ALDH1A2, SLC39A3, SMOC1, OR52M1, SLAMF6,
FAM53B, C8B, TTN, SPARC, EML1, OR6B2, PNPLA6, ATP6V0A2, VASP, FAM81B, TIGD7, RNF5, ANO10, CUTA, GALR3, FKBP11, NPHP1, LZIC, MMRN2, LRRC4, PATE3, ELMO2, PIMREG, MAP2K7, CCL3,
FAM171A2, SYNE3, KRTAP22-1, HMX1, RSAD2, FCN1, MAGI1, KRT9, TMEM207, PIK3R3, SRPX2, HS2ST1, OR10Z1, ZMPSTE24, SAMD3, MEDAG, ARSK, EFNA1, TUSC2, SLURP1, INHBC, SELL, NR1D1, UNC5A, ATP2B3,
BFSP1, TMEM100, FRMD4A, AKR1C2, TM4SF4, C19orf44, PCDHB15, MYL1, LMO7, KIF22, ATOH8, YIPF1, GGNBP2, TSSK6, SPDYA, SLTM, HSD3B2, ADAM28, AMIGO1, SERPINI1, CHIT1, PPP2R5E, CCDC169, NACC1, CDX4,
KCNC2, RWDD3, IFT38, CLEC12A, NLGN4X, ZNF740, DEFB115, CLDN5, RERGL, OVOL1, SLCO1A2, MICAL3, CARD9, APPL1, CLHC1, MAPK8IP1, SLC29A4, TNFSF12, PRR4, TP53I13, SHLD2, SLC2A12, ZNF557, FBN2, SLC12A1,
NGLY1, OR2W1, SPTBN2, GNA12, OR4A16, GALNS, MYH8, PTCHD1, PRG2, MLH3, FBXO41, TIPE2, TXNDC17, ARHGAP27, STAT5A, ELF4, S1PR5, H1-2, OR13A1, ABHD5, UFC1, CLCN5
